Organism: Homo sapiens
Source: DGIdb

Targets (5):
- AR (androgen receptor): DTC
- CACNA1C (calcium voltage-gated channel subunit alpha1 C): blocker; ChEMBL
- CACNA1D (calcium voltage-gated channel subunit alpha1 D): blocker; ChEMBL
- CACNA1F (calcium voltage-gated channel subunit alpha1 F): blocker; ChEMBL
- CACNA1S (calcium voltage-gated channel subunit alpha1 S): blocker; ChEMBL

Compound: LERCANIDIPINE HYDROCHLORIDE
